Organism: Homo sapiens
Source: Gene Ontology annotations
Aspect: biological process
Evidence codes: IEA electronic annotation; ISS sequence or structural similarity

Genes annotated directly (1):
- ACE (angiotensin I converting enzyme): involved in, ISS; IEA

GO term: cell proliferation in bone marrow
The multiplication or reproduction of cells, resulting in the expansion of a cell population in the bone marrow.
Identifier: GO:0071838
Synonyms: bone marrow cell proliferation
Parent terms: is a cell population proliferation
